Disease: cleft lip-palate-ectodermal dysplasia syndrome
Species: Homo sapiens
Database: Rat Genome Database disease ontology annotations
Description: A syndrome characterized by cleft lip, cleft palate, hypodontia, anodontia, microdontia, syndactyly, palmoplantar hyperkeratosis, onychodysplasia, and sparse hair that has material basis in homozygous mutation in the NECTIN1 gene on chromosome 11q23.
Identifier: DOID:0060773
Synonyms: autosomal recessive ectodermal dysplasia; Bustos Simosa Pinto Cisternas syndrome; cleft lip/palate-syndactyly-pili torti syndrome; CLPED1; Ectodermal dysplasia, cleft lip and palate, mental retardation, and syndactyly; Ectodermal dysplasia Margarita island type
Parent terms: is a autosomal recessive disease; is a orofacial cleft 7; is a intellectual disability; is a syndactyly; is a ectodermal dysplasia; is a syndrome
Evidence codes: EXP inferred from experiment; IAGP association of genotype and phenotype

Genes annotated directly (1):
- NECTIN1 (nectin cell adhesion molecule 1): EXP from CTD PMID:10932188; IAGP from ClinVar; IAGP from OMIM; 5 more
